Organism: Bos taurus
Source: Gene Ontology annotations
Aspect: biological process
Evidence codes: IEA electronic annotation

Genes annotated directly (1):
- EP300 (E1A binding protein p300): involved in, IEA

GO term: swimming
Self-propelled movement of an organism from one location to another through water, often by means of active fin movement.
Identifier: GO:0036268
Parent terms: is a locomotion
